Organism: Canis lupus familiaris
Source: Gene Ontology annotations
Aspect: molecular function
Evidence codes: IEA electronic annotation

Genes annotated directly (3):
- SLC44A2 (solute carrier family 44 member 2): enables, IEA
- FLVCR1 (FLVCR choline and heme transporter 1): enables, IEA
- FLVCR2 (FLVCR heme transporter 2): enables, IEA

GO term: ethanolamine transmembrane transporter activity
Enables the transfer of ethanolamine from one side of a membrane to the other. Ethanolamine (2-aminoethanol, monoethanolamine) is an amino alcohol that occurs widely in living organisms as a constituent of certain types of phospholipids, such as phosphatidylethanolamine.
Identifier: GO:0034228
Synonyms: 2-aminoethanol transmembrane transporter activity; ethanolamine permease activity; monoethanolamine transmembrane transporter activity
Parent terms: is a amine transmembrane transporter activity; is a alcohol transmembrane transporter activity
